PMC6044369-oncotarget-09-29162-s002.xlsx-TableS5A MYC Target functions-Unnamed 9 MYC
Homo sapiens, Enrichr library Rummagene transcription factors

Study: PMC6044369
Set type: gene sets mined from supplementary tables of open-access papers
Resource: https://rummagene.com/

Genes (12):
PDK3, PDPK1, CCNC, MAP4K5, UPRT, PDPK2P, GSK3B, CALM2, SQSTM1, PRKAG1, CDKL3, LATS1
